Organism: Bos taurus
Source: Gene Ontology annotations
Aspect: molecular function
Evidence codes: IBA biological aspect of ancestor; IEA electronic annotation; ISS sequence or structural similarity

Genes annotated directly (4):
- CAV3 (caveolin 3): enables, IEA
- CNST: enables, IEA; IBA
- CXADR (CXADR Ig-like cell adhesion molecule): enables, ISS
- SRC (SRC proto-oncogene, non-receptor tyrosine kinase): enables, IEA

GO term: connexin binding
Binding to a connexin, any of a group of related proteins that assemble to form gap junctions.
Identifier: GO:0071253
Parent terms: is a protein binding
